# skin morphogenesis

Organism: Bos taurus
Source: Gene Ontology annotations
Aspect: biological process
Evidence codes: IEA electronic annotation

The process in which the anatomical structures of the skin are generated and organized. The skin is the external membranous integument of an animal. In vertebrates the skin generally consists of two layers, an outer nonsensitive and nonvascular epidermis (cuticle or skarfskin) composed of cells which are constantly growing and multiplying in the deeper, and being thrown off in the superficial layers, as well as an inner, sensitive and vascular dermis (cutis, corium or true skin) composed mostly of connective tissue.

Genes annotated directly (3):
- AHDC1 (AT-hook DNA binding motif containing 1): involved in, IEA
- CDSN (corneodesmosin): involved in, IEA
- COL1A1 (collagen type I alpha 1 chain): involved in, IEA

Identifier: GO:0043589
Parent terms: is a animal organ morphogenesis; part of skin development
